xeroderma pigmentosum group A
Drosophila melanogaster, Alliance of Genome Resources disease annotations

A xeroderma pigmentosum characterized by involvement of the central and peripheral nervous systems in addition to cutaneous lesions that has material basis in caused by homozygous or compound heterozygous mutation in the XPA gene on chromosome 9q22.

Identifier: DOID:0110843
Synonyms: xeroderma pigmentosum 1; xeroderma pigmentosum complementation group A; xeroderma pigmentosum I; XP1; XPA; XPA-RELATED CONDITION
Parent terms: is a xeroderma pigmentosum
Evidence codes: IEA electronic annotation

Associated genes (2):
- Xpac (Xeroderma pigmentosum group A-like): implicated via orthology, IEA based on RAD14 (Sce), XPA (Hsa), Xpa (Mmu)
- mei-9 (meiotic 9): implicated via orthology, IEA based on xpf-1 (Cel)
